17429429-Table3
Homo sapiens, Harmonizome dataset GeneSigDB Published Gene Signatures

Study: PMID:17429429
Link: http://genesigdb.org/genesigdb/signaturedetail.jsp?signatureId=17429429-Table3
Set type: PubMedID
Association: gene-PubMedID associations by PubMedID of publication reporting gene signature
Measurement: association by data aggregation

Genes (43):
ADAM19, ALDH1B1, ANXA2, ARHGEF1, BST1, CCDC18, CCL8, CIDEA, CORO1A, COX6A2, CRIP3, CSTB, CTDSP2, CXCL11, DENND2D, DIRAS2, DPP4, DTX1, DYNLT5, FLNC, GTF2H4, GZMA, HDGFL3, HES1, IFI16,
IGFBPL1, IL12RB2, IL22, IL9, ITK, LAPTM4B, MRPL38, PABPC1, PLXDC2, PLXND1, PRSS16, RB1CC1, S100A16, SERINC3, TCEAL8, TFRC, UBD, ZNF236
